Disease: Wilson-Turner syndrome
Species: Rattus norvegicus
Database: Alliance of Genome Resources disease annotations
Description: A syndromic X-linked intellectual disability characterized by intellectual disability, truncal obesity, gynecomastia, hypogonadism, dysmorphic facial features, and short stature that has material basis in hemizygous mutation in the LAS1L gene on chromosome Xq12.
Identifier: DOID:0060814
Synonyms: LAS1L-RELATED CONDITION; MRXS6; MRXSWT; syndromic X-linked intellectual developmental disorder, Wilson-Turner type; syndromic X-linked mental retardation 6; Wilson Turner mental retardation syndrome
Parent terms: is a syndromic X-linked intellectual disability; is a X-linked recessive disease; is a gynecomastia; is a syndrome; is a obesity
Evidence codes: IEA electronic annotation

Associated genes (2):
- Hdac8 (histone deacetylase 8): implicated via orthology, IEA based on HDAC8 (Hsa)
- Las1l (LAS1-like, ribosome biogenesis factor): implicated via orthology, IEA based on LAS1 (Sce), LAS1L (Hsa)
